HDAC3 (histone deacetylase 3)
Homo sapiens, TFLink, small- and large-scale evidence

Targets (1869):
AAK1, AAMDC, AATF, ABCA3, ABCA5, ABCD3, ABCF3, ABHD17B, ABHD5, ABI2, ACACA, ACAP3, ACAT2, ACP1, ACSL4, ACSM3, ACTG1, ACTN4, ACTR10, ACTR5, ACVR1, ACVR1B, ADAM22, ADAM23, ADAM9,
ADAMTS1, ADAMTS3, ADAMTS8, ADARB1, ADCY1, ADCY7, ADCY9, ADGRA3, ADGRB3, ADM, ADO, ADORA2A, ADRA1A, AEBP2, AFDN, AFF1, AFF3, AFG2B, AGAP1, AGO1, AGO2, AGO4, AGTPBP1, AHI1, AHSA2P,
AIFM1, AIG1, AKAP1, AKIP1, AKT1, ALAS1, ALDH18A1, ALDH1A2, ALDH5A1, ALG1, ALG12, ALG6, ALKBH5, ALOX5, AMIGO1, AMMECR1, AMOTL1, ANAPC16, ANAPC4, ANGPTL6, ANK3, ANKDD1A, ANKMY1, ANKRD10, ANKRD11,
ANKRD12, ANKRD13B, ANKRD20A8P, ANKRD26, ANKRD29, ANKRD36B, ANKRD9, ANKS1B, ANKS6, ANKZF1, ANO10, ANO2, ANP32E, ANXA4, AP1S2, AP2A2, AP3S1, APAF1, APBB1, APOC3, APOF, APOLD1, APTX, ARAP2, ARF1,
ARFGAP1, ARHGAP20, ARHGAP28, ARHGAP32, ARHGAP33, ARHGAP5, ARHGDIA, ARHGEF12, ARHGEF37, ARHGEF38, ARID1A, ARID4A, ARID5A, ARL16, ARL6IP1, ARL6IP6, ARMC6, ARMH3, ARPC1A, ARPC2, ARPC5, ARRB2, ARRDC3, ARSG, ASB1,
ASCC1, ASDURF, ASIC1, ASL, ASNSD1, ASXL2, ATF3, ATG12, ATG16L2, ATG7, ATG9A, ATP11A, ATP13A1, ATP2B1, ATP2C1, ATP5ME, ATP5PB, ATP6V1G1, ATP6V1H, ATPAF1, ATRN, ATXN2L, ATXN7L2, ATXN7L3, AURKAIP1,
AUTS2, AZIN1, B4GALT2, B4GALT6, BABAM2, BACH2, BAG3, BAG6, BAP1, BARX2, BATF, BAZ2A, BCAM, BCAR3, BCL2, BCL2L1, BCL2L11, BCL7B, BDKRB1, BEND6, BLOC1S4, BLTP3A, BMPR1A, BOP1, BPIFB2,
BRD2, BRD3, BRD3OS, BRD4, BRINP2, BRK1, BRME1, BRSK1, BRWD1, BSG, BSN, BTBD1, BTBD3, BTBD9, BTG3, C11orf21, C12orf42, C15orf61, C17orf58, C17orf67, C18orf54, C1orf35, C1QTNF6, C1RL, C2,
C2CD5, C3orf70, C4orf36, C4orf51, C5orf24, C7orf25, C9orf40, CA1, CA3, CA8, CABIN1, CABLES2, CACNA2D2, CALHM6, CALM1, CALM2, CALM3, CAMKK2, CAMLG, CAMSAP1, CANT1, CANX, CAPN8, CAPRIN1, CAPRIN2,
CAPS2, CAPZA2, CARINH, CARS2, CASP2, CASZ1, CATSPERD, CBFA2T2, CBR1, CBX3, CBX6, CBX7, CC2D1A, CCAR1, CCDC127, CCDC171, CCDC34, CCDC47, CCDC78, CCDC88A, CCDC92, CCM2, CCN3, CCN5, CCNE2,
CCNF, CCNP, CCNQ, CCSAP, CD164, CD177, CD276, CD47, CD83, CD99L2, CDC16, CDC20B, CDC34, CDC42, CDC42SE2, CDC73, CDCA7L, CDH1, CDH26, CDK12, CDK13, CDK18, CDK3, CDK5, CDK5R1,
CDKL1, CDKL5, CDKN1C, CDKN2A, CDKN2AIP, CDON, CDS1, CDV3, CDYL, CEBPG, CELF2, CENPA, CENPBD1P, CENPU, CENPV, CEP135, CEP295, CEPT1, CFAP107, CFAP206, CFAP20DC, CFAP210, CFAP97, CFAP99, CHCHD10,
CHCHD2, CHCHD4, CHCHD7, CHD1, CHD7, CHEK1, CHIC2, CHID1, CHML, CHN1, CHRAC1, CHRDL1, CHRM3, CHRNA7, CHST10, CHST12, CHSY1, CIAO1, CIB1, CIC, CIITA, CITED2, CKLF, CKLF-CMTM1, CLDN25,
CLDN8, CLIP4, CLK1, CLK4, CLN5, CLN6, CLN8, CLSTN1, CMIP, CMTR2, CNKSR2, CNOT8, CNP, COA1, COG1, COMMD3, COMMD3-BMI1, COP1, COQ10A, CORO2A, CORO2B, CORO7, COX15, COX20, COXFA4,
COXFA4L2, CPEB2, CPLANE2, CPLX3, CPSF7, CPVL, CRAMP1, CRELD2, CRIP1, CRIPAK, CRISP3, CRLF3, CRTC1, CRY1, CSAD, CSGALNACT2, CSMD1, CSNK1A1, CSNK1E, CSNK1G2, CSTF2, CT62, CTBP1, CTBS, CTNNA2,
CTNNB1, CTSC, CTSH, CTTN, CUL4A, CUL5, CUTC, CXADR, CXCR4, CXorf38, CYB561, CYB5D2, CYFIP2, CYP3A43, CYP4V2, CYTH3, DAG1, DAGLA, DAGLB, DALRD3, DAPK2, DAZAP1, DBI, DCAF1, DCAKD,
DCK, DCTD, DCXR, DDHD2, DDX17, DDX42, DENND1A, DENND1B, DENND2B, DENND5B, DESI1, DGCR8, DGKD, DGKE, DGKG, DGKZ, DGLUCY, DHFR, DHRS13, DHRS7B, DHX15, DICER1, DIP2A, DIPK2A, DISC1,
DIXDC1, DLC1, DLGAP4, DMGDH, DMRT2, DMXL1, DMXL2, DNAH5, DNAI1, DNAJA3, DNAJB11, DNAJB2, DNAJC4, DNAJC5, DNASE1, DNPEP, DOCK3, DOCK5, DOT1L, DPF2, DPY19L1, DPYSL2, DRAM2, DRG1, DSN1,
DST, DTL, DTNB, DTNBP1, DUSP14, DUSP2, DUSP28, DUSP7, DUSP8, DVL1, DYNC2H1, DYNC2I1, DYNLL2, DYRK1A, DYRK1B, DYRK2, E2F6, EBAG9, ECE1, ECH1, ECI1, EDN3, EED, EFHC1, EFHD2,
EFL1, EFNA3, EFNA5, EGFR, EGLN2, EGR4, EHMT1, EHMT2, EID2B, EIF2B5, EIF3H, EIF3K, EIF4G2, EIF4H, EIF5, ELK4, EMC10, EMC6, EMID1, EML2, EML4, EML6, ENAH, ENO3, ENO4,
ENTPD4, ENTPD6, EP400, EP400P1, EPC1, EPC2, EPHA10, EPRS1, EPS15, EPS15L1, EPS8, ERCC1, ERFE, ESPL1, ETAA1, ETFA, ETNPPL, ETS1, EVL, EXOC8, EXTL3, F12, F2R, F2RL1, FAAP100,
FADS1, FAM107A, FAM107B, FAM114A1, FAM117B, FAM124A, FAM13A, FAM151B, FAM168B, FAM174B, FAM217B, FAM219A, FAM220A, FAM222B, FAM234A, FAM24B, FAM3C, FAM47E, FAM81A, FANCC, FASN, FBRSL1, FBXL15, FBXL16, FBXL17,
FBXL3, FBXL4, FBXL5, FBXO21, FBXO30, FBXO38, FBXO42, FCHSD2, FEZ1, FGD6, FGF7, FGFR1OP2, FGGY, FHL1, FHOD1, FIZ1, FKBP10, FKBP15, FKBP1A, FKBP2, FKBP4, FKBP5, FKRP, FLOT1, FLYWCH1,
FMC1, FMN1, FMO5, FMR1, FN3K, FOSB, FOXA1, FOXJ3, FOXN3, FOXO3, FOXP1, FOXP2, FOXQ1, FSTL3, FSTL4, FTO, FUT8, FUZ, FXN, FYTTD1, FZD1, FZD3, FZR1, G3BP1, GAA,
GAB1, GAB2, GABARAP, GAL3ST1, GALE, GALNT18, GALNT2, GAMT, GANC, GAREM2, GARIN5A, GAS2, GATA2, GATAD2A, GBP4, GCFC2, GCM1, GCSAM, GDI1, GFER, GFOD1, GFRA3, GFUS, GGA1, GGNBP2,
GIT1, GLB1L3, GLUD1, GMCL1, GMEB2, GNA13, GNAI1, GNAO1, GNAQ, GNAS, GNB1, GNB1L, GNB4, GNL2, GNL3, GOLGA8M, GOLM1, GOLPH3, GON4L, GOSR1, GP2, GPAT4, GPATCH8, GPHN, GPI,
GPR12, GPR137, GPR143, GPR160, GPR176, GPR18, GPR37, GRAMD4, GREB1, GRHL1, GRHL2, GRHL3, GRK2, GRK3, GRK6, GSE1, GSK3B, GSKIP, GSR, GSTP1, GTF2I, GTF3A, GTF3C1, GUCA2A, GUCD1,
GVQW3, GYPB, GYPE, H4C1, H6PD, HAGHL, HAS3, HCN3, HDAC5, HDAC6, HDAC8, HDIP1, HEATR5A, HEBP2, HECTD2, HEMK2, HERC5, HERPUD1, HGD, HGS, HGSNAT, HHAT, HIF1A, HINT1, HIPK2,
HIRA, HK1, HLCS, HM13, HMBS, HMCN1, HMG20A, HNF4G, HNRNPA0, HNRNPA2B1, HNRNPA3, HNRNPC, HNRNPD, HNRNPH1, HNRNPK, HNRNPL, HNRNPU, HOOK3, HP1BP3, HRH2, HS2ST1, HSF1, HSP90AA1, HSPA2, HSPA8,
HSPA9, HSPD1, HSPE1, HSPE1-MOB4, HYAL2, HYI, ICAM2, ID1, ID2, IDNK, IER5, IFI44L, IFIT1, IFNA1, IFNAR1, IFRD1, IFT140, IFT81, IGF1R, IGFBP3, IGHMBP2, IKBIP, IKZF1, IKZF2, IL1R1,
IL20RA, ILF3, IMMP2L, INCA1, ING2, INHA, INO80C, INSR, INTS1, INTS10, INTS13, INTS6, INTS7, IP6K2, IPO11, IQSEC1, IRF2BP2, IRF4, IRX4, ISG20, ISG20L2, ISX, ITGB2, ITGB3BP, ITPK1,
ITPRID2, JADE1, JCHAIN, JMJD1C, JMY, JOSD1, JPH1, JPH4, JSRP1, JUN, KANK1, KANK3, KANSL3, KATNIP, KBTBD2, KCNA2, KCNA3, KCND2, KCNH1, KCNH2, KCNJ11, KCNK1, KCTD20, KCTD6, KDF1,
KDM1A, KDM1B, KDM2A, KDM4C, KDM7A, KDM8, KDSR, KHSRP, KIAA0930, KIAA1549, KIAA1958, KICS2, KIF16B, KIF1C, KIFC3, KIRREL1, KLF13, KLHL2, KLHL32, KLHL42, KLHL8, KMT2C, KMT2E, KPNB1, KRABD3,
KRT4, KRT8, KSR2, LACTB2, LAMC1, LARP1, LARP4B, LASP1, LAT2, LBR, LCOR, LCORL, LEPROTL1, LFNG, LGALS9, LGALSL, LHFPL1, LHX4, LIFR, LIMA1, LIMCH1, LIN9, LLGL1, LMBR1, LMNB2,
LMOD3, LMX1B, LNX1, LOC102724159, LONP1, LONRF1, LPCAT3, LPIN2, LPXN, LRBA, LRFN3, LRFN4, LRIG3, LRP10, LRP12, LRP8, LRRC14, LRRC20, LRRC27, LRRC40, LRRC69, LRRC75A, LSM11, LSM14B, LSM7,
LSS, LTAP1, LTBP4, LUC7L2, LYPLA1, LYPLAL1, MACROD1, MADD, MAK16, MAL2, MALT1, MAML3, MAN1B1, MAN1C1, MAN2A2, MAP2, MAP2K7, MAP3K1, MAP3K11, MAP3K2, MAP4K1, MAP4K3, MAPK1, MAPK3, MAPK6,
MAPK8, MAPK8IP1, MAPT, MARCHF2, MAST2, MAT2A, MATCAP1, MATR3, MAZ, MBD1, MBD2, MBLAC2, MBTPS1, MCM3AP, MCM9, MCMBP, MCOLN1, MDM2, ME3, MECP2, MED25, MEF2C, MEGF6, MEIS2, MELK,
MEMO1, MEPCE, METAP1D, METRNL, METTL25B, METTL9, MEX3B, MFAP3L, MGA, MGAT5, MGAT5B, MGLL, MGP, MIDEAS, MIER1, MIF4GD, MINDY2, MINK1, MIS18A, MISP3, MKNK2, MKS1, MLH3, MLLT10, MLLT6,
MMP11, MMP2, MNMIP1, MNT, MPHOSPH10, MPHOSPH6, MPHOSPH9, MPPE1, MRFAP1, MRFAP1L1, MRGBP, MRPL14, MRPL21, MRPL38, MRPL40, MRPL45, MRPL51, MRPL53, MRPS27, MRS2, MRTFA, MSANTD3, MSH3, MSL3, MSMB,
MSMO1, MTCH2, MTCL1, MTCL2, MTMR3, MTREX, MTRFR, MTSS1, MTUS1, MVB12A, MXD3, MYADM, MYC, MYCBP2, MYCBPAP, MYCL, MYL5, MYO1D, MYO6, MYO9A, MYORG, MYPOP, MYRIP, N4BP2, NADK,
NADK2, NAGPA, NAIF1, NAPEPLD, NAT10, NATD1, NBN, NBR1, NCAPD3, NCAPG2, NCKAP5L, NCOA5, NCOA6, NCOA7, NDEL1, NDUFAF6, NDUFB6, NDUFV2, NECAB3, NEDD4, NEK6, NEMP2, NEO1, NEURL1, NF2,
NFASC, NFATC3, NFE2, NFE2L2, NFE2L3, NFKB1, NFKB2, NFKBIA, NFRKB, NFYC, NGLY1, NHEJ1, NIBAN3, NKAIN4, NMI, NMRK1, NMT1, NOB1, NOL4L, NOTCH1, NOXA1, NOXO1, NPC1, NPEPPS, NPR2,
NPRL3, NR1D1, NR1D2, NR3C2, NR4A1, NRBP2, NRG4, NRN1, NSD1, NSFL1C, NT5M, NTN1, NTRK2, NUDT18, NUDT3, NUP210, NUP50, NUP88, NWD1, NXPH3, OAZ1, OGDHL, OGG1, OPN3, OPRL1,
OR13G1, ORMDL1, OSBP2, OSBPL10, OSBPL6, OSER1, OSTF1, OSTM1, OTOR, OTUD1, OTUD4, OTUD7A, OTULINL, OVOL2, OXSM, P3H4, P4HB, P4HTM, PAAT, PACS1, PACS2, PADI1, PAG1, PAIP2, PALS1,
PALS2, PAOX, PAPSS1, PAQR8, PARD3, PARD6B, PARD6G, PARVB, PATZ1, PAX6, PBRM1, PCBD2, PCGF5, PCID2, PCK2, PCNX4, PDCD10, PDCL3, PDE3B, PDE8A, PDE8B, PDGFB, PDIK1L, PDP2, PDS5A,
PDS5B, PDZD8, PDZK1, PEAK1, PEDS1, PEDS1-UBE2V1, PEX5L, PFKFB2, PFKFB4, PFN1, PGM1, PGPEP1, PHC2, PHF12, PHF13, PHF14, PHF19, PHF21A, PHF7, PHGR1, PHYKPL, PIGZ, PIK3AP1, PIK3C2A, PIK3CB,
PIK3R2, PIM2, PIP5K1B, PIPOX, PITPNB, PIWIL2, PKD2, PKIA, PKMYT1, PKP1, PKP2, PLA2G12A, PLAG1, PLEKHA5, PLEKHF2, PLEKHH3, PLIN1, PLPP4, PLSCR1, PLSCR2, PLXNA2, PLXNA3, PM20D2, PMS1, PNLIPRP1,
PODXL2, POFUT2, POFUT4, POLA2, POLDIP3, POLE4, POLR2A, POLR3G, POM121, POR, POU4F1, PPA2, PPARA, PPDPF, PPFIA4, PPIA, PPM1A, PPM1E, PPM1K, PPM1L, PPM1N, PPP1R13B, PPP1R26, PPP1R37, PPP1R3D,
PPP1R3E, PPP2CA, PPP2R3B, PPP2R5A, PPP3CC, PPP3R1, PPP4R1, PPP4R2, PPP5D1P, PPP6R2, PRAM1, PRDM1, PRDM2, PRDX4, PREB, PRELID3B, PREX1, PRICKLE1, PRIM2, PRKAB2, PRKACB, PRKAG2, PRKAR2A, PRKAR2B, PRKCA,
PRKCD, PRKCE, PRKD1, PRKRIP1, PRKX, PRMT2, PRMT3, PRPF40A, PRR7, PRRC1, PRRC2B, PRSS23, PRSS46P, PSD, PSMA1, PSMA7, PSMG1, PSMG3, PSTK, PTAR1, PTBP1, PTBP3, PTCH1, PTDSS2, PTEN,
PTH1R, PTK2, PTMA, PTP4A2, PTP4A3, PTPN12, PTPN14, PTPRA, PTPRF, PTPRG, PTPRK, PUDP, PUF60, PUM1, PUM2, PUS7, PUSL1, PWP2, PWWP3A, PXN, PXT1, PXYLP1, QKI, QPCTL, QRICH1,
R3HCC1L, R3HDM2, RAB10, RAB14, RAB35, RAB3IP, RAB4B, RAB6A, RAB8A, RAB9B, RABEP1, RABGAP1L, RAC1, RAD21, RAD23A, RAE1, RALB, RALGDS, RALGPS2, RAN, RANBP1, RANBP3, RANBP9, RAP1A, RAP1GDS1,
RAP2A, RAPGEF5, RAPH1, RARA, RARG, RASA1, RBBP4, RBBP8, RBBP8NL, RBFOX2, RBKS, RBM14, RBM17, RBM33, RBM45, RBPJ, RCAN3, RCC1, RCC2, RCHY1, RDH13, REL, RELL1, REP15, RERE,
REST, RETREG1, REV1, REV3L, RFC2, RFESD, RFFL, RFLNA, RFX1, RFX2, RGL1, RGS12, RGS19, RGS7, RHCG, RHOA, RIMKLB, RMDN3, RMI1, RND1, RNF126, RNF144A, RNF145, RNF152, RNF167,
RNF170, RNF187, RNF19A, RNF227, RNF24, RNF32, RNF44, RNFT1, RNPEPL1, RO60, ROCK1, ROCK2, RPA2, RPAIN, RPGRIP1L, RPL31, RPL36, RPL37A, RPP25L, RPP40, RPS15, RPS20, RPS6KA5, RPS6KB1, RRAGD,
RRAS, RRP1, RSAD1, RSF1, RSRP1, RTBDN, RTL10, RUBCN, RUFY1, RUMY2, RUNX1, RXFP4, RXRA, RYBP, RYK, S100A11, SACK1A, SALL4, SAMD10, SAMD4A, SAMHD1, SAP30, SATB1, SAYSD1, SBK1,
SCAMP1, SCAMP5, SCAP, SCAPER, SCARB2, SCD5, SCMH1, SCML1, SCN8A, SCNN1A, SDHA, SDHAF2, SDHAF3, SEC24D, SELENOF, SELENOS, SELENOT, SEMA3B, SEMA3C, SEMG2, SENP8, SEPTIN7, SERP1, SERPINI1, SESTD1,
SET, SF1, SF3B1, SFR1, SFXN1, SFXN4, SGPL1, SGPP1, SH2B2, SH2D3C, SH3GL1, SH3PXD2B, SH3YL1, SHLD2, SHQ1, SIAH1, SIL1, SINHCAF, SIPA1L1, SIPA1L3, SIRAL2, SKIL, SLAIN2, SLC16A1, SLC16A10,
SLC16A6, SLC20A1, SLC22A2, SLC25A10, SLC25A11, SLC25A12, SLC25A22, SLC25A25, SLC25A39, SLC29A2, SLC2A4RG, SLC30A4, SLC31A1, SLC35B2, SLC35F2, SLC35F6, SLC39A10, SLC40A1, SLC45A4, SLC48A1, SLC4A2, SLC4A4, SLC4A7, SLC6A15, SLC6A6,
SLCO4A1, SLF2, SLK, SLMAP, SLTM, SLX4, SLX9, SMAD4, SMARCA1, SMARCA4, SMARCB1, SMARCC1, SMARCD2, SMC5, SMCHD1, SMCR8, SMIM13, SMURF1, SMYD3, SNORC, SNRPA1, SNRPD2, SNRPD3, SNX10, SNX12,
SNX19, SNX25, SNX30, SOCS2, SOCS7, SORL1, SOX12, SPAST, SPATS2, SPCS3, SPDEF, SPECC1L, SPEN, SPHK1, SPIDR, SPIN1, SPINK4, SPIRE2, SPOP, SPPL2B, SPRED1, SPRED2, SPRTN, SPTAN1, SPTBN1,
SPTBN4, SRCAP, SRCIN1, SREK1, SRGAP1, SRGAP2C, SRI, SRRM2, SRSF1, SRSF10, SRSF11, SRSF3, SRSF4, SS18L1, SSBP4, SSH1, ST3GAL1, ST7, ST8SIA1, STAG1, STAG2, STARD6, STAT1, STAT5B, STAU2,
STIM1, STIM2, STK24, STK32C, STRBP, STRN, STRN4, STX16, STX16-NPEPL1, STXBP1, SUGP2, SUMO2, SUMO3, SUN5, SUSD4, SUZ12, SVIL, SYCE2, SYNCRIP, SYNGAP1, SYNGR1, SYNGR3, SYNJ2, SYT7, SYVN1,
SZRD1, TACC1, TAF12, TAF4, TAFA5, TAFAZZIN, TANGO2, TAOK1, TARBP1, TASOR, TAX1BP3, TBC1D1, TBC1D12, TBC1D14, TBC1D5, TBCCD1, TBCD, TBL1X, TBL2, TBP, TBPL1, TBXAS1, TCEA2, TCF3, TCP11L2,
TCTA, TESMIN, TEX264, TEX38, TFAP2C, TFDP1, TFF1, TGFB2, TGFB3, TGFBR2, THAP1, THAP12, THAP6, THAP7, THEM4, THEM6, THOC1, THOP1, THSD4, THUMPD2, TIGD2, TIMELESS, TIPARP, TJP2, TJP3,
TK2, TLE5, TLK1, TLR4, TLR9, TM2D2, TM7SF3, TMBIM1, TMC6, TMCC1, TMED4, TMEM106C, TMEM121, TMEM127, TMEM135, TMEM145, TMEM17, TMEM170B, TMEM18, TMEM191B, TMEM201, TMEM210, TMEM214, TMEM222, TMEM248,
TMEM250, TMEM254, TMEM266, TMEM39B, TMEM43, TMEM44, TMEM63B, TMEM63C, TMEM64, TMEM68, TMEM86A, TMEM87A, TMEM94, TMEM98, TNF, TNFRSF17, TNFSF15, TNRC6B, TNRC6C, TNS3, TOB1, TOLLIP, TOMM34, TOP3A, TOP6BL,
TP53BP2, TP53I13, TP53INP1, TPM1, TPMT, TPPP, TRAF3, TRAF4, TRAK1, TRAPPC2, TRAPPC2B, TRAPPC9, TRIB1, TRIB3, TRIM2, TRIM22, TRIM33, TRIM44, TRMT2A, TRMT9B, TRNAU1AP, TRPM7, TRPS1, TSC22D1, TSLIG1,
TSLIG3A, TSNARE1, TSPAN5, TSPAN7, TSSK3, TTC3, TTC6, TTL, TTLL12, TTLL6, TTYH2, TUBD1, TUBG2, TXK, TXN, TXNDC15, TXNDC5, UBAC1, UBAP2L, UBE2D1, UBE2D3, UBE2E2, UBE2E3, UBE2G2, UBE2N,
UBE2O, UBE2Q2, UBE2V2, UBE3C, UBL4A, UBTF, UBXN2A, UBXN2B, UBXN4, UCHL5, UGCG, UIMC1, ULBP1, ULK2, ULK3, UNC80, UNC93B1, UPF1, UPP2, UQCR11, URI1, UROS, USF2, USP1, USP11,
USP21, USP25, USP28, USP3, USP31, USP36, USP49, USP6NL, UTP23, UVSSA, VAPA, VDAC3, VEGFA, VEZT, VGLL4, VHL, VIM, VIPR1, VKORC1L1, VMP1, VOPP1, VPS13A, VPS26B, VPS37C, VSTM2A,
VTA1, WASF2, WBP2, WBP2NL, WDFY2, WDR1, WDR13, WDR45B, WDR87, WDTC1, WIPF1, WIPI2, WSCD1, WSCD2, WWC1, WWOX, WWP1, XDH, XKR9, XPO7, XPOT, XRCC2, XRCC5, XYLT2, YBEY,
YBX1, YEATS2, YIF1B, YPEL1, YPEL3, YTHDF2, ZBP1, ZBTB12, ZBTB20, ZBTB35, ZBTB4, ZBTB41, ZBTB42, ZBTB46, ZBTB7B, ZC3H14, ZC3H18, ZC3H7A, ZC3HAV1, ZCWPW1, ZDHHC12, ZDHHC18, ZDHHC9, ZFP1, ZFP64,
ZFP69, ZFP91, ZFP91-CNTF, ZFPM2, ZFYVE28, ZMYND19, ZMYND8, ZNF165, ZNF177, ZNF18, ZNF185, ZNF19, ZNF217, ZNF236, ZNF24, ZNF280B, ZNF296, ZNF3, ZNF318, ZNF331, ZNF391, ZNF41, ZNF524, ZNF547, ZNF559,
ZNF575, ZNF579, ZNF592, ZNF609, ZNF649, ZNF652, ZNF664, ZNF704, ZNF768, ZNF770, ZNF775, ZNF782, ZNF821, ZNF84, ZNF860, ZSWIM5, ZYG11B, ZZEF1, ZZZ3
